anaphase-promoting complex
Candida tropicalis MYA-3404, Gene Ontology annotations

A ubiquitin ligase complex that degrades mitotic cyclins and anaphase inhibitory protein, thereby triggering sister chromatid separation and exit from mitosis. Substrate recognition by APC occurs through degradation signals, the most common of which is termed the Dbox degradation motif, originally discovered in cyclin B.

Identifier: GO:0005680
Synonyms: anaphase promoting complex; cyclosome
Parent terms: is a nuclear ubiquitin ligase complex; is a cullin-RING ubiquitin ligase complex
Aspect: cellular component
Evidence codes: IEA electronic annotation

Genes annotated directly: part of, IEA (4):
- APC1 (anaphase promoting complex subunit 1)
- CDC23 (anaphase promoting complex subunit)
- CTRG_00743 (uncharacterized protein)
- CTRG_02816 (uncharacterized protein)
